# glutamate-1-semialdehyde 2,1-aminomutase activity

Organism: Arabidopsis thaliana
Source: Gene Ontology annotations
Aspect: molecular function
Evidence codes: EXP inferred from experiment; IEA electronic annotation; ISS sequence or structural similarity

Catalysis of the reaction: (S)-4-amino-5-oxopentanoate = 5-aminolevulinate.

Genes annotated directly (2):
- GSA1 (glutamate-1-semialdehyde-2,1-aminomutase): enables, EXP PMID:7908550; IEA
- GSA2 (glutamate-1-semialdehyde 2,1-aminomutase 2): enables, IEA; ISS

Identifier: GO:0042286
Parent terms: is a intramolecular aminotransferase activity
